Gene list: VRK3
Species: Homo sapiens
Database: Harmonizome dataset Pathway Commons Protein-Protein Interactions
Description: vaccinia related kinase 3. This gene encodes a member of the vaccinia-related kinase (VRK) family of serine/threonine protein kinases. In both human and mouse, this gene has substitutions at several residues within the ATP binding motifs that in other kinases have been shown to be required for catalysis. In vitro assays indicate the protein lacks phosphorylation activity. The protein, however, likely retains its substrate binding capability. This gene is widely expressed in human tissues and its protein localizes to the nucleus. Alternative splicing results in multiple transcripts encoding different isoforms. [provided by RefSeq, Jul 2008] (NCBI Entrez Gene Database, 51231)
Link: http://www.ncbi.nlm.nih.gov/gene/51231
Set type: interacting protein
Association: protein-protein associations from low-throughput or high-throughput protein-protein interaction data
Measurement: association by data aggregation

Genes (10):
- CSNK2B (casein kinase 2 beta)
- DSG1 (desmoglein 1)
- HNF4A (hepatocyte nuclear factor 4 alpha)
- NRF1 (nuclear respiratory factor 1)
- PLK1 (polo like kinase 1)
- RAN (RAN, member RAS oncogene family)
- TSG101 (tumor susceptibility 101)
- TWF2 (twinfilin actin binding protein 2)
- UBC (ubiquitin C)
- VRK1 (VRK serine/threonine kinase 1)
